CLOMIPHENE CITRATE
Homo sapiens, DSigDB

Evidence: approved drug, PubChem bioassay activity

Targets (22):
- ABCB1 (ATP binding cassette subfamily B member 1)
- ABHD5 (abhydrolase domain containing 5, lysophosphatidic acid acyltransferase): IC50 0.983 uM; IC50 1.11 uM; IC50 1.323 uM
- ATXN2 (ataxin 2): Potency 35.4813 uM
- BARD1 (BRCA1 associated RING domain 1)
- BRCA1 (BRCA1 DNA repair associated)
- DRD1 (dopamine receptor D1)
- DRD3 (dopamine receptor D3)
- ESR1 (estrogen receptor 1)
- GMNN (geminin DNA replication inhibitor): Potency 4.1095 uM
- HNF4A (hepatocyte nuclear factor 4 alpha): IC50 5.091 uM
- IDH1 (isocitrate dehydrogenase (NADP(+)) 1): Potency 18.3564 uM
- INS (insulin)
- KCNQ1 (potassium voltage-gated channel subfamily Q member 1)
- MAP4K2 (mitogen-activated protein kinase kinase kinase kinase 2)
- NCF1 (neutrophil cytosolic factor 1): Absolute IC50 16.29 uM
- NLRP3 (NLR family pyrin domain containing 3): IC50_Mean 2.41 uM; IC50_Mean 29.3 uM
- NPSR1 (neuropeptide S receptor 1): Potency 10.0 uM
- PLIN1 (perilipin 1): IC50 0.983 uM
- PLIN5 (perilipin 5): IC50 1.11 uM; IC50 1.323 uM
- PPP1CA (protein phosphatase 1 catalytic subunit alpha)
- TDP1 (tyrosyl-DNA phosphodiesterase 1): Potency 18.3564 uM; Potency 23.1093 uM
- UBE2N (ubiquitin conjugating enzyme E2 N)
